TYRPHOSTIN B48
Homo sapiens, DGIdb

Targets (19):
- POLH (DNA polymerase eta): DTC
- POLI (DNA polymerase iota): DTC
- EHMT2 (euchromatic histone lysine methyltransferase 2): DTC
- GMNN (geminin DNA replication inhibitor): DTC
- KDM4E (lysine demethylase 4E): DTC
- MAPT (microtubule associated protein tau): DTC
- PSMD14 (proteasome 26S subunit, non-ATPase 14): DTC
- SMN1 (survival of motor neuron 1, telomeric): DTC
- PKM (pyruvate kinase M1/2): DTC
- BAZ2B (bromodomain adjacent to zinc finger domain 2B): DTC
- SMN2 (survival of motor neuron 2, centromeric): DTC
- VDR (vitamin D receptor): DTC
- HIF1A (hypoxia inducible factor 1 subunit alpha): DTC
- CYP1A2 (cytochrome P450 family 1 subfamily A member 2): DTC
- MPHOSPH8 (M-phase phosphoprotein 8): DTC
- CBX1 (chromobox 1): DTC
- CYP3A4 (cytochrome P450 family 3 subfamily A member 4): DTC
- FEN1 (flap structure-specific endonuclease 1): DTC
- ALOX15 (arachidonate 15-lipoxygenase): DTC
